Organism: Homo sapiens
Source: Enrichr library PFOCR Pathways 2023
Set type: genes read from a pathway figure of a published paper
Resource: https://pfocr.wikipathways.org/

Genes (9):
ACE, AGT, APC, LRP5, LRP6, MMP7, SMAD2, SMAD3, TGFBR2

Set: PMC6003649 F10
Study: PMC6003649
